MED21 (mediator complex subunit 21)
Homo sapiens, ChIP-Atlas target genes

Method: ChIP-seq peaks within 1 kb of the transcription start site, averaged over public experiments; at most 1,000 genes are listed

Genes ranked by mean peak score (6):
- MTRNR2L2 (MT-RNR2 like 2 (pseudogene))
- MTRNR2L8 (MT-RNR2 like 8 (pseudogene))
- RGPD2 (RANBP2 like and GRIP domain containing 2)
- RGPD1 (RANBP2 like and GRIP domain containing 1)
- PGK1 (phosphoglycerate kinase 1)
- ZIC5 (Zic family zinc finger 5)
